Organism: Schizosaccharomyces pombe
Source: PomBase single-locus phenotype annotations

Genes whose perturbation gives this phenotype (2):
- dam1 (DASH complex subunit Dam1): dam1delta (deletion, microscopy) PMID:22375062
- dis2 (type 1 serine/threonine-protein phosphatase catalytic subunit Dis2): dis2delta (deletion, microscopy) PMID:21965289

Further genes annotated to more specific terms (3):
klp2, klp5, klp6

Phenotype: abnormal mitotic metaphase chromosome recapture
A cellular process phenotype observed in the vegetative growth phase of the life cycle in which chromosome recapture is abnormal during metaphase of mitosis. Chromosome recapture is the reattachment of chromosomes which have become detached from the spindle.
Identifier: FYPO:0005362
Synonyms: abnormal chromosome recapture during mitotic metaphase; abnormal kinetochore retrieval in mitotic metaphase; abnormal mitotic kinetochore retrieval; abnormal mitotic metaphase chromosome recapture during vegetative growth; abnormal mitotic metaphase chromosome retrieval to the spindle pole body; abnormal mitotic sister kinetochore recapture
Parent terms: is a abnormal mitotic chromosome congression
Child terms with annotated genes: decreased kinetochore microtubule depolymerization during mitotic metaphase chromosome recapture (1); decreased rate of kinetochore sliding during chromosome recapture (1); abolished kinetochore sliding during chromosome recapture (1); incomplete mitotic metaphase chromosome recapture (2); abnormal kinetochore microtubule polymerization during mitotic metaphase chromosome recapture (1); decreased rate of mitotic metaphase chromosome recapture (2); increased rate of kinetochore sliding during chromosome recapture (1)
